Organism: Mus musculus
Source: MSigDB 2026.2.Mm, Mammalian Phenotype Ontology

Members (62):
- Kdm3a (lysine (K)-specific demethylase 3A)
- Lcn2 (lipocalin 2)
- Ucp1 (uncoupling protein 1 (mitochondrial, proton carrier))
- Decr1 (2,4-dienoyl CoA reductase 1, mitochondrial)
- Il10 (interleukin 10)
- Tph2 (tryptophan hydroxylase 2)
- Acadm (acyl-Coenzyme A dehydrogenase, medium chain)
- Cox7a2l (cytochrome c oxidase subunit 7A2 like)
- Opn3 (opsin 3)
- Gpr45 (G protein-coupled receptor 45)
- Slc25a48 (solute carrier family 25, member 48)
- Eepd1 (endonuclease/exonuclease/phosphatase family domain containing 1)
- Cspg4 (chondroitin sulfate proteoglycan 4)
- Tnfrsf1a (tumor necrosis factor receptor superfamily, member 1a)
- Agrp (agouti related neuropeptide)
- C2cd5 (C2 calcium-dependent domain containing 5)
- Fabp3 (fatty acid binding protein 3, muscle and heart)
- Letmd1 (LETM1 domain containing 1)
- Cav1 (caveolin 1, caveolae protein)
- Plac8 (placenta-specific 8)
- Mc5r (melanocortin 5 receptor)
- Ppargc1b (peroxisome proliferative activated receptor, gamma, coactivator 1 beta)
- Lep (leptin)
- Adora2b (adenosine A2b receptor)
- Dio2 (deiodinase, iodothyronine, type II)
- Ces1g (carboxylesterase 1G)
- Nmu (neuromedin U)
- Lepr (leptin receptor)
- Ppargc1a (peroxisome proliferative activated receptor, gamma, coactivator 1 alpha)
- Tyk2 (tyrosine kinase 2)
- Acss1 (acyl-CoA synthetase short-chain family member 1)
- Hilpda (hypoxia inducible lipid droplet associated)
- Ncoa3 (nuclear receptor coactivator 3)
- Pnpla2 (patatin-like phospholipase domain containing 2)
- Tshr (thyroid stimulating hormone receptor)
- Adcyap1 (adenylate cyclase activating polypeptide 1)
- Gpd2 (glycerol phosphate dehydrogenase 2, mitochondrial)
- Cidec (cell death-inducing DFFA-like effector c)
- Ghrl (ghrelin)
- Cebpb (CCAAT/enhancer binding protein beta)
- Pnpla8 (patatin-like phospholipase domain containing 8)
- Sln (sarcolipin)
- Zdhhc4 (zinc finger, DHHC domain containing 4)
- Mcrip2 (MAPK regulated corepressor interacting protein 2)
- Adipor1 (adiponectin receptor 1)
- Ddc (dopa decarboxylase)
- Ffar4 (free fatty acid receptor 4)
- Gadd45g (growth arrest and DNA-damage-inducible 45 gamma)
- Cpt1b (carnitine palmitoyltransferase 1b, muscle)
- Runx2 (runt related transcription factor 2)
- Cd36 (CD36 molecule)
- Thra (thyroid hormone receptor alpha)
- Cpe (carboxypeptidase E)
- Acadvl (acyl-Coenzyme A dehydrogenase, very long chain)
- Plin1 (perilipin 1)
- Esrra (estrogen related receptor, alpha)
- Edn2 (endothelin 2)
- Acad8 (acyl-Coenzyme A dehydrogenase family, member 8)
- Ppara (peroxisome proliferator activated receptor alpha)
- Fgf21 (fibroblast growth factor 21)
- Kcnab2 (potassium voltage-gated channel, shaker-related subfamily, beta member 2)
- Adipor2 (adiponectin receptor 2)

Gene list: MP_IMPAIRED_ADAPTIVE_THERMOGENESIS
inability or reduced ability to produce heat in response to short term environmental changes, such as stress, diet or reduced temperature, often resulting in metabolic inefficiency or death
Exact source: MP:0011049
